Organism: Homo sapiens
Source: DoRothEA, low-confidence levels D and E
Confidence scale: A (highest, curated) to E (lowest, predicted from motifs or co-expression)

Confidence E, positive mode of regulation (168):
ABHD17C ADGB AGR3 ALDH3A1 AP1M2 ARHGAP40 ARMC3 ARX ASPM B3GNT3 BCL11B CACNG6 CATIP CCDC157 CCDC170 CCDC187 CCDC40 CCDC81 CCNO CD164L2 CDCP1 CDHR4 CELSR2 CFAP100 CFAP107
CFAP157 CFAP210 CFAP263 CFAP276 CFAP300 CFAP46 CFAP52 CFAP65 CFAP73 CIMAP3 CIMIP1 CIMIP2C CLBA1 CLDN3 CLDN8 CNGB1 CYP24A1 DAW1 DCDC1 DCDC2 DEF6 DNAAF3 DNAAF8 DNAH12 DNAH3
DNAH9 DNAI1 DNAI2 DNAI4 DRC1 DRC11 DRC7 DRC9 DYNC2I2 DYNLRB2 EDN3 EFHB ELAPOR1 ELMO3 EML2 ENKUR EPCAM ESPN FAM181A FAM81B FBXL16 FBXO15 FBXW9 FGFR3 FYB2
GABRA3 GAS2L2 GSTO2 HNF1B HNF4A HYDIN ILDR1 IQANK1 IQCF3 IQCH JPT1 KCNC3 KIF19 LRFN2 LRRIQ1 LY6H MANEAL MAP3K19 MAPK15 MFSD6L MORN2 MORN5 NEK11 NLRX1 NWD1
ODAD1 OTOP2 OTOP3 OTX1 OVOL2 PAX2 PDCL2 PFN2 PIERCE1 PLEKHS1 PLPPR3 PRDX5 RAB25 RBBP8NL REEP6 RIBC1 RIBC2 RNF157 ROPN1L RPL10L RSPH1 S100A14 SACK1E SACK1H SDC1
SERPINA7 SHH SLC1A5 SLC5A8 SMARCA4 SMIM22 SMKR1 SOWAHA SOX9 SPA17 SPACA3 SPACA4 SPACA7 SPAG17 SPAG6 SPATA17 SPEF1 SPINT2 ST14 SYCE3 TBC1D2 TEKT1 TEKT2 TESMIN TLCD1
TMEM270 TNNI3 TOR4A TSPAN1 TSPAN6 TTC29 TTLL10 UBXN10 USP43 VWA3A WDR93 WNT7A WSCD1 WWC1 ZBBX ZMYND12 ZNF296 ZPBP2

Transcription factor: FOXJ1 (forkhead box J1)
